Relations of Homo sapiens HOXD3 in MSigDB transcription factor motif sets, through Pathway Commons

HOXD3 has its expression controlled by AR; CDX2; EN1; ESRRA; FOXO4; GATA4; GFI1; HNF1A; HNF4A; JUN; LEF1; MAZ; MSX1; MYOD1; NF1; NR1H4; NR2F2; PAX2; PITX2; POU1F1; POU3F1; PPARA; REPIN1; RXRA; SOX9.
HOXD3 has its expression controlled by SREBF1; TCF3; TCF4; TLX2; VDR; ZEB1; ZIC3.